Organism: Gallus gallus
Source: miEAA, miRBase Seed family mature

microRNAs (1):
gga-miR-194

microRNA set: GUAACAG
